GO term: regulation of hydrogen peroxide metabolic process
Species: Bos taurus
Database: Gene Ontology annotations
Description: Any process that modulates the frequency, rate or extent of the chemical reactions and pathways involving hydrogen peroxide.
Identifier: GO:0010310
Synonyms: regulation of hydrogen peroxide metabolism
Parent terms: is a regulation of reactive oxygen species metabolic process
Regulates: regulates hydrogen peroxide metabolic process
Child terms with annotated genes: negative regulation of hydrogen peroxide metabolic process (1); regulation of hydrogen peroxide biosynthetic process (1); regulation of hydrogen peroxide catabolic process (1)
Aspect: biological process
Evidence codes: IEA electronic annotation

Genes annotated directly (1):
- NOXA1 (NADPH oxidase activator 1): involved in, IEA

Further genes annotated to more specific terms (3):
- HDAC6 (histone deacetylase 6)
- DUOXA1 (dual oxidase maturation factor 1)
- SNCA (synuclein alpha)
